# Anophthalmia MP:0001293

Organism: Mus musculus
Source: Enrichr library MGI Mammalian Phenotype Level 4 2024
Set type: genes associated with a phenotype
Resource: http://www.informatics.jax.org/

Genes (218):
Abce1, Ablim3, Actg1, Acvr2a, Adam17, Aff4, Ahdc1, Alkbh1, Alx1, Amt, Anapc15, Apbb2, Apln, Asxl1, Atg9b, Atp8b1, Axin2, Bbs1, Bmi1, Bmp4, Bmp7, Btbd7, C1ORF21, C1qtnf12, Capn15,
Cc2d2a, Ccn3, Cdk20, Cep135, Cep97, Chd1, Chd2, Cnbp, Cndp2, Cnnm2, Cpap, Cpxm1, Crbn, Crkl, Csgalnact1, Ctnnb1, Ctnnbip1, Cwc22, Dach2, Dkk1, Dlg5, Dnah11, Dnm1, Dzip1l, Ehd1,
Elavl1, Eloa, Ercc4, Ermp1, Fat1, Fbxw9, Fkbp8, Fmo3, Focad, Foxd4, Foxe3, Foxh1, Frem1, Frem2, Frs2, Fuz, Gabpa, Gapvd1, Garnl3, Ggnbp2, Gldc, Gli3, Gp2, Gpa33, Grik5,
Grip1, Gsg1l, GULOP, Hacd3, Hesx1, Hhex, Ift140, Ift172, Il9r, Inpp5e, Inpp5j, Itgb6, Jmjd6, Jun, Katnb1, Kcnt1, Kif20b, Kif7, Krt14, Lama5, Lhfpl6, Lhx2, Tbx1, Lrch2, Lrp2,
Lrp6, Lrrc8a, Luc7l, Mab21l2, Malrd1, Mapk6, Mbd6, Mcl1, Megf8, Mfsd1, Mgst2, Mitf, Mks1, Mmachc, Mmp15, Mogs, Mtf1, Myb, Mycbp2, Myct1, Myo10, Nalcn, Nat1, Ndst1, Nosip,
Notum, Npm1, Nprl2, Nxn, Otx2, Pax6, Pccb, Pcnt, Pcsk6, Pdpk1, Pfas, Pgap1, Pgbd5, Pign, Pitx3, Plppr5, Prkab1, Rax, Psph, Ptprz1, Pxdn, Pygo2, Qars1, Qsox1, Rab23,
Rab34, Rac1, Rbbp4, Rbm22, Rbm25, Rbm45, Rela, Rexo1, Riok3, Rit1, Rnf10, Rnf168, Rpgrip1l, S100a1, Sack1d, Spp1, Shh, Six3, Slc22a3, Slc25a1, Slc2a1, Slc36a1, Slc38a7, Slc39a4, Smarca4,
Snai2, Snx17, Snx3, Sox2, Sp1, Spred1, Stk35, TAAR8, Tbc1d32, Tbr1, Tcaf2, Tcf21, Tcof1, Tctn1, Tctn3, Tenm4, Tfap2a, Thap1, Tm4sf4, Tmem107, Tmem209, Tmem216, Tnfrsf11b, TP53BP2, Trappc10,
Twsg1, Ubn2, Ufsp2, Ugt1a6a, Unc5cl, Wdpcp, Wdr11, Wdr19, Xpo1, Xpo5, Yy2, Zbtb5, Zc3h11a, Zc3h4, Zfp414, Zfp503, Zic2, Zic5
